congenital dyserythropoietic anemia type IVb
Rattus norvegicus, Alliance of Genome Resources disease annotations

A congenital dyserythropoietic anemia characterized by neonatal jaundice, hyperbilirubinemia, and severe congenital hemolytic anemia requiring transfusionn and that has material basis in homozygous or compound heterozygous mutation in the KLF1 gene on chromosome 19p13.13.

Identifier: DOID:0051002
Synonyms: CDAN4B; CDA, type IVb
Parent terms: is a congenital dyserythropoietic anemia
Evidence codes: IEA electronic annotation

Associated genes (1):
- Klf1 (KLF transcription factor 1): implicated via orthology, IEA based on KLF1 (Hsa)
